Relations of Homo sapiens NINJ2 in curated interaction databases, through Pathway Commons

NINJ2 interacts with AMIGO1 (IntAct/BioGRID) [PMID 32296183]; AQP6 (IntAct/BioGRID) [PMID 32296183]; ARL13B (IntAct/BioGRID) [PMID 32296183]; BCL2L13 (IntAct/BioGRID) [PMID 25416956]; BTNL9 (IntAct/BioGRID) [PMID 32296183]; CD69 (IntAct/BioGRID) [PMID 32296183]; CD79A (IntAct/BioGRID) [PMID 32296183]; CEACAM3 (IntAct/BioGRID) [PMID 32296183]; CHODL (IntAct/BioGRID) [PMID 32296183]; CLEC17A (IntAct/BioGRID) [PMID 32296183]; CLEC7A (IntAct/BioGRID) [PMID 25416956]; CPLX4 (IntAct/BioGRID) [PMID 32296183]; CREB3L1 (IntAct/BioGRID) [PMID 32296183]; CYBC1 (IntAct/BioGRID) [PMID 32296183]; EBP (IntAct/BioGRID) [PMID 32296183]; ELOVL4 (IntAct/BioGRID) [PMID 32296183]; ELOVL5 (IntAct/BioGRID) [PMID 32296183]; EREG (IntAct/BioGRID) [PMID 32296183]; ERGIC3 (IntAct/BioGRID) [PMID 32296183]; ERVFRD-1 (IntAct/BioGRID) [PMID 32296183]; EVI2B (IntAct/BioGRID) [PMID 32296183]; FAM209A (IntAct/BioGRID) [PMID 32296183]; FAM210B (IntAct/BioGRID) [PMID 32296183]; FCGRT (IntAct/BioGRID) [PMID 32296183]; FCRL4 (IntAct/BioGRID) [PMID 32296183].
NINJ2 interacts with FNDC9 (IntAct/BioGRID) [PMID 32296183]; GJA1 (IntAct/BioGRID) [PMID 32296183]; GPR152 (IntAct/BioGRID) [PMID 32296183]; GPR42 (IntAct/BioGRID) [PMID 32296183]; ICAM3 (IntAct/BioGRID) [PMID 32296183]; IFNGR1 (IntAct/BioGRID) [PMID 32296183]; IL3RA (IntAct/BioGRID) [PMID 32296183]; JAGN1 (IntAct/BioGRID) [PMID 32296183]; KCNJ6 (IntAct/BioGRID) [PMID 32296183]; KIR2DL3 (IntAct/BioGRID) [PMID 32296183]; KIR2DS2 (BioGRID) [PMID 32296183]; KIR3DL3 (IntAct/BioGRID) [PMID 32296183]; LDLRAD1 (IntAct/BioGRID) [PMID 32296183]; LHFPL5 (IntAct/BioGRID) [PMID 32296183]; LMNA (BioGRID) [PMID 24623722]; LYPD5 (IntAct/BioGRID) [PMID 32296183]; LYVE1 (IntAct/BioGRID) [PMID 32296183]; M6PR (IntAct/BioGRID) [PMID 32296183]; MGST3 (IntAct/BioGRID) [PMID 32296183]; MMGT1 (IntAct/BioGRID) [PMID 32296183]; MR1 (IntAct/BioGRID) [PMID 32296183]; MUC1 (IntAct/BioGRID) [PMID 32296183]; ODF4 (IntAct/BioGRID) [PMID 32296183]; PIGP (IntAct/BioGRID) [PMID 32296183]; PVR (IntAct/BioGRID) [PMID 32296183].
NINJ2 interacts with RIC3 (IntAct/BioGRID) [PMID 32296183]; RNASEK (IntAct/BioGRID) [PMID 32296183]; SCN3B (IntAct/BioGRID) [PMID 32296183]; SLAMF8 (IntAct/BioGRID) [PMID 32296183]; SLC10A1 (IntAct/BioGRID) [PMID 32296183]; SLC10A6 (IntAct/BioGRID) [PMID 32296183]; SLC66A1 (IntAct/BioGRID) [PMID 32296183]; SLC7A14 (IntAct/BioGRID) [PMID 32296183]; SLC7A8 (IntAct/BioGRID) [PMID 32296183]; STX1A (IntAct/BioGRID) [PMID 32296183]; STX2 (IntAct/BioGRID) [PMID 32296183]; TM4SF20 (IntAct/BioGRID) [PMID 32296183]; TMEM101 (IntAct/BioGRID) [PMID 32296183]; TMEM139 (IntAct/BioGRID) [PMID 32296183]; TMEM14B (IntAct/BioGRID) [PMID 32296183]; TMEM31 (BioGRID) [PMID 32296183]; TMEM51 (IntAct/BioGRID) [PMID 32296183]; TMEM52B (IntAct/BioGRID) [PMID 32296183]; TMEM86B (IntAct/BioGRID) [PMID 32296183]; TMEM9 (IntAct/BioGRID) [PMID 32296183]; TMPRSS2 (IntAct/BioGRID) [PMID 32296183]; TMX2 (IntAct/BioGRID) [PMID 32296183]; TSPAN12 (IntAct/BioGRID) [PMID 32296183]; VMA21 (IntAct/BioGRID) [PMID 32296183]; VSIG1 (IntAct/BioGRID) [PMID 32296183].